# ossification involved in bone maturation

Organism: Danio rerio
Source: Gene Ontology annotations
Aspect: biological process
Evidence codes: IGI genetic interaction; IMP mutant phenotype

The formation of bone or of a bony substance, or the conversion of fibrous tissue or of cartilage into bone, involved in the progression of the skeleton from its formation to its mature state.

Genes annotated directly (3):
- megf6a (multiple EGF-like-domains 6a): acts upstream of or within, IGI with ZFIN:ZDB-CRISPR-211022-2, ZFIN:ZDB-CRISPR-211022-3, ZFIN:ZDB-GENO-211028-6 PMID:33026655
- megf6b (multiple EGF-like-domains 6b): acts upstream of or within, IGI with ZFIN:ZDB-CRISPR-211022-2, ZFIN:ZDB-CRISPR-211022-3, ZFIN:ZDB-GENO-211028-6 PMID:33026655
- runx2b (RUNX family transcription factor 2b): acts upstream of or within, IMP PMID:39741296

Further genes annotated to more specific terms (1):
phospho1

Identifier: GO:0043931
Synonyms: ossification involved in skeletal development
Parent terms: is a ossification; part of bone maturation
Child terms with annotated genes: bone mineralization involved in bone maturation (1)
